phosphatidylinositol-4-phosphate phosphatase activity (GO:0043812)
Homo sapiens, miEAA, GO Annotations indirect mature

microRNAs (30):
- hsa-miR-1-3p
- hsa-miR-101-3p
- hsa-miR-103a-3p
- hsa-miR-106b-5p
- hsa-miR-10a-5p
- hsa-miR-141-5p
- hsa-miR-142-3p
- hsa-miR-155-5p
- hsa-miR-15b-5p
- hsa-miR-16-5p
- hsa-miR-17-5p
- hsa-miR-186-5p
- hsa-miR-192-5p
- hsa-miR-20a-5p
- hsa-miR-20b-5p
- hsa-miR-21-5p
- hsa-miR-215-5p
- hsa-miR-26b-5p
- hsa-miR-30c-5p
- hsa-miR-32-5p
- hsa-miR-324-3p
- hsa-miR-335-5p
- hsa-miR-3692-3p
- hsa-miR-3945
- hsa-miR-4253
- hsa-miR-519d-3p
- hsa-miR-6862-5p
- hsa-miR-92a-3p
- hsa-miR-92b-3p
- hsa-miR-93-5p
